# endoplasmic reticulum tubular network formation

Organism: Bos taurus
Source: Gene Ontology annotations
Aspect: biological process
Evidence codes: IBA biological aspect of ancestor; IEA electronic annotation; ISS sequence or structural similarity

The aggregation, arrangement and bonding together of a set of components to form the endoplasmic reticulum (ER) tubular network. The ER tubular network is the ER part that comprises the membranes with high curvature in cross-section.

Genes annotated directly (2):
- RTN4 (reticulon 4): involved in, IBA; IEA
- ZFYVE27 (zinc finger FYVE-type containing 27): involved in, IEA; ISS; IBA

Identifier: GO:0071787
Synonyms: endoplasmic reticulum tubular network assembly; ER tubular network assembly; ER tubular network formation
Parent terms: is a cellular component assembly; is a endoplasmic reticulum tubular network organization
